# p97

Organism: Homo sapiens
Source: Harmonizome dataset GeneRIF Biological Term Annotations
Set type: biological term
Association: gene-biological term associations from literature-supported statements describing functions of genes
Measurement: association by literature curation

Genes (44):
AMFR APOB ASPSCR1 ATXN3 BTRC CASP6 CAV1 CDT1 DDB2 DERL1 DERL2 DERL3 EEA1 EIF4G2 ELAVL4 FAF1 HIF1A HSPA5 INSIG1 IRF2 MELTF NEDD8 NFKBIA NGLY1 NPLOC4
NUB1 PBK PSMD2 PTGS2 SELENOS SPRTN SVIP SYVN1 UBXN1 UBXN6 UBXN7 UFD1 USP33 VBP1 VCP VCPIP1 XPC YY1 ZFAND2B
